platelet degranulation
Xenopus laevis, Gene Ontology annotations

The regulated exocytosis of secretory granules containing preformed mediators such as histamine and serotonin by a platelet.

Identifier: GO:0002576
Synonyms: platelet exocytosis
Parent terms: is a regulated exocytosis; is a establishment of localization in cell
Aspect: biological process
Evidence codes: ISS sequence or structural similarity

Genes annotated directly (1):
- tph1.L (tryptophan hydroxylase 1 L homeolog): acts upstream of or within, ISS
